nucleocytoplasmic transport
Macaca mulatta, Gene Ontology annotations

The directed movement of molecules between the nucleus and the cytoplasm.

Identifier: GO:0006913
Parent terms: is a nuclear transport
Child terms with annotated genes: nuclear export (105); import into nucleus (75)
Aspect: biological process
Evidence codes: IBA biological aspect of ancestor; IEA electronic annotation

Genes annotated directly (2):
- NUP58 (nucleoporin 58): involved in, IEA; IBA
- ANP32A (acidic nuclear phosphoprotein 32 family member A): involved in, IBA

Genes annotated directly: involved in, IEA (24):
FGF17 NPM1 NUP107 NUP133 NUP155 NUP160 NUP188 NUP205 NUP35 NUP62 NUP62CL NUP88 NUP93 NUP98 NUTF2 NXT1 NXT2 RAN RANBP1 RANBP17 RGS14 XPO1 XPO7 XPOT

Further genes annotated to more specific terms (138):
IPO13, MALT1, CALR, TMCO6, RBM33, SEM1, KPNB1, CCHCR1, SRSF3, NCBP1, STRADA, NUP50, DDX39A, THOC6, BCL3, XPO5, CDKN1B, DDX25, NOP9, HEATR3, LZTS2, APPL2, PHB2, ELAVL1, IPO11,
ZC3H11D, STK3, IPO7, GPN3, F7DC82, RAE1, LTV1, TNPO1, PHAX, NEMF, TERT, STAT3, ATXN1, SQSTM1, NUP153, EIF4A3, FYTTD1, KPNA7, TRAF3IP2, LOC709576, IWS1, KPNA6, RANBP2, PRICKLE1, LOC706140,
CDKN1A, EIF4ENIF1, THOC5, A0A1D5QKR8, A0A5F8A4L4, NXF1, NPAP1, RANGAP1, IPO8, RBM8A, SFN, RPS15, CDAN1, APPL1, MCM3AP, BUD23, STRADB, TGFB1, ENY2, EIF4E, NCBP2, SEC13, YTHDC1, RANBP6, LSG1,
HNRNPA2B1, ALYREF, GLE1, NUP42, SNUPN, SDAD1, EGR2, KPNA3, FAM53A, KPNA5, NUP85, THOC7, THOC2, HIKESHI, RANBP3L, TPR, THOC1, IMP3, TNPO2, PCID2, PKD1, POLDIP3, POM121C, XPO6, HNRNPA1,
SMURF1, EIF6, E2F3, KPNA2, TNPO3, LOC693880, PTTG1IP, XPO4, FMR1, NUP214, KPNA4, MMP12, RANBP3, NCBP2L, STK4, FAM53B, IPO9, THOC3, IL33, FAM53C, GPN1, ATF2, ZC3H11A, DESI1, RITA1,
ANKLE1, CHTOP, A0A5F7ZSP5, DDX39B, NOTCH1, SIRT6, IPO5, KPNA1, F6W8R8, IPO4, NMD3, RPAIN, NXF3
